# regulation of phosphatidylcholine catabolic process

Organism: Homo sapiens
Source: Gene Ontology annotations
Aspect: biological process
Evidence codes: IEA electronic annotation; ISS sequence or structural similarity

Any process that modulates the rate, frequency or extent of phosphatidylcholine catabolism. Phosphatidylcholine catabolic processes are the chemical reactions and pathways resulting in the breakdown of phosphatidylcholines, any of a class of glycerophospholipids in which the phosphatidyl group is esterified to the hydroxyl group of choline.

Genes annotated directly (2):
- LDLR (low density lipoprotein receptor): involved in, ISS; IEA
- SCARB1 (scavenger receptor class B member 1): involved in, ISS; IEA

Further genes annotated to more specific terms (1):
- APOC1 (apolipoprotein C1)

Identifier: GO:0010899
Parent terms: is a regulation of phospholipid catabolic process; is a regulation of phosphatidylcholine metabolic process
Regulates: regulates phosphatidylcholine catabolic process
Child terms with annotated genes: negative regulation of phosphatidylcholine catabolic process (1)
